Organism: Danio rerio
Source: FishEnrichr library GO Biological Process 2018
Set type: genes annotated to a Gene Ontology biological process

Genes (30):
ankzf1, aup1, bag6l, erlec1, foxred2, hspa13, hspa5, marchf6, os9, psmc1a, psmc1b, psmc2, psmc3, psmc4, psmc5, psmc6, rnf121, rnf175, sec13, selenos, sgtb, syvn1, ube2g2, ube2j2, ube4a,
ube4b, usp19, vcp, yod1, zgc:136908

Gene list: ubiquitin-dependent ERAD pathway (GO:0030433)
